Organism: Homo sapiens
Source: Harmonizome dataset CCLE Cell Line Gene Mutation Profiles
Set type: cell line
Association: gene-cell line associations by mutation of gene in cell line
Measurement: gene mutation by hybrid capture sequencing

Genes (119):
AAK1 ACOXL ADAM28 ADGRG4 AKAP6 ALPK1 ANKK1 ARHGAP29 ASPH ATM ATP8B1 AURKC BIK BRDT CARD10 CCND2 CDK13 CHD5 CHD9 CLTC CLTCL1 CNTN5 CREB3L2 CSMD3 CTBP2
CXCL12 DACH1 DGKB DMPK DST EIF2AK4 EIF4A2 EPHA6 ERBB4 ETV1 FGFR3 FLI1 FN1 FOXP1 GCNT2 GRB7 GRIA3 GUCY2C HNF1A IKBKB ILK ITGB4 ITPR2 KAT6B KDSR
KSR1 LASP1 LATS2 LMTK1 LRP1 LRRC7 MAF MAML3 MAP3K1 MAP3K14 MAST2 MEF2A MET MYH10 MYH9 MYLK MYLK4 NCAM1 NCOA3 NEK3 NF1 NFIA NFKB2 NOS3 NOTCH4
NPR1 NPRL2 NR1H2 NRAS NUP214 OLFM4 PAX3 PCDH15 PDE4DIP PDGFRA PDIK1L PDZRN4 PGR PIK3C2A PIK3C2B PIK3CB PMS1 PRAME PRDM16 PRKAR1A PRKCA PRKD3 PRKDC PTPRC RECQL4
RPS6KA5 SACS SETDB1 SMG1 SOX11 SSU72 STIL STK31 TCEA1 TEC TLK1 TRIM28 TRIM42 TTN UNC13C UNC79 VAV1 VEGFC VPS13B

Gene list: KMS27
cell line derived from haematopoietic_and_lymphoid_tissue (Cancer Cell Line Encyclopedia)
